HOXD1 (homeobox D1)
Homo sapiens, ChEA3, GTEx co-expression library

Content: the 300 genes whose expression follows the factor's most closely across GTEx samples

Co-expressed genes (300):
LINC01445, TBC1D12, UGT8, GJC2, LINC01549, LRRC63, KCNQ1DN, HAPLN2, SYNJ2, LINC00609, PACC1, CNTNAP4, LINC00323, MAG, RAPGEF5, SLC5A11, MVB12B, FA2H, MOBP, LINC01877, CHADL, MOG, NKX2-2, GPR62, FNTB,
NKAIN2, PRRG1, AGPAT4, CARNS1, CDK18, ANLN, MTMR10, PAQR4, TMEM278, ERMN, DPYSL5, TMEM144, MBP, SLAIN1, CLDND1, GPR37, NKX6-2, PLP1, KLK6, HAGLR, GAL3ST1, LMCD1-AS1, PAQR6, LINC01310, SEPTIN8,
MOB3B, TRAK2, RNF13, ENPP2, LINC00639, SLC44A1, SEMA4D, TMEM151A, LINC02226, CNTN2, ADARB2-AS1, CMTM5, TNFRSF21, LHPP, C21orf91, SNORC, C10orf90, MARCKSL1, PAQR8, FMNL2, LINC01630, LINC03122, ENPP6, DBNDD2, PACS2,
S100B, JPT2, CNP, TMTC4, LINC01978, FAM124A, FAHD2CP, ST18, BCAS1, FEZ1, RBM11, RASSF2, CHRM5, CNDP1, PSEN1, CA14, STXBP3, FGFR2, NIPA1, DTX4, MAP7, CCNE2, LLGL1, PEX5L, EDIL3,
TMC7, SIRT2, PKP4, LANCL1, USH1C, FNTA, TF, LINC01315, STMN4, OR9A2, ELAPOR2, OR2L2, LINC01102, LINC02473, TTYH2, APLP1, SEC14L5, C22orf46P, CPNE2, PRR18, ARHGAP22, PIP4K2A, EVI2A, ZNF536, PLEKHB1,
TP53INP2, SH3TC2, KIF6, PCSK6, SNX24, SPOCK3, TMEM63A, SLC35A5, GNAI1, MAP6D1, ADARB2, CPEB1-AS1, CTNNA3, TUBA1A, STAMBP, ZNF664, ZFYVE16, ABCA2, FRYL, VAMP3, FAM13C, TMEM235, PSRC1, EPB41L3, BOK,
DYNC1I2, PLAAT3, PXK, ZEB2, LINC00940, GPR151, GFAP, ZNF326, DTNB, SPTLC2, MYRF, RNF220, BDNF-AS, NACAD, ABHD17B, ACER3, KLHL32, ADIPOR2, LINC01103, TMEM139, ENOPH1, CLN8, RASGRF2-AS1, PDE8A, SGK3,
FAM178B, MTURN, ANKRD40, SAP18, MOSPD2, PRR5L, GACAT3, ZDHHC14, NIFK-AS1, SEMA6A, SELENOP, HDAC2-AS2, DSCAML1, LRRC8D, PDE6B, GMFB, DOHH, RASGRP3, DYNC1LI2, FAM222A, CABCOCO1, OR2L13, NTM-AS1, PEA15, PIEZO2,
TMTC2, NEK3, ENPP4, ZDHHC9, SNX30, SVIP, NUDCD2, SLC48A1, QKI, RNF141, KCNJ10, ZNF708, TSPAN15, CLDN11, FAM171A1, ARL8A, NKX2-8, ASPA, TMEM128, TMEM229A, DPY19L1, SH3TC2-DT, HMSD, ARHGAP12, LAMP2,
FGF14-AS2, ELOVL1, AIF1L, TRIM2, TBCB, FOLH1, SPECC1, RHOU, SLCO1A2, SCARB2, SHTN1, WNK1, HCG23, KIF13B, BACE1, CPB2-AS1, TRPV5, EMC2, PAPSS1, TRIM41, RFTN2, SOX8, HSPA2, PAFAH1B2, COLGALT2,
ROM1, RTKN, HHIP, ATG4C, CERCAM, LGI3, ZFP57, STRN, C12orf76, GLDN, SPP1, FAM107B, FGF1, LACC1, CPEB1, TMEFF1, SHROOM4, SYPL1, TJAP1, GOLGA7, SH3GL3, SFT2D1, TMEM273, QDPR, RAC1,
ST6GALNAC3, FAM177A1, TMEM59, PTPRD, HOXB7, FAR1, LMBRD1, CLEC9A, ATP10B, ZCCHC17, GPM6B, ULK2, MAP4, FUT8, GJB1, OSBPL1A, KIF5B, LINC01608, SORT1, RFFL, LINC00987, PADI2, TMEM165, PTP4A2, STK39
